L-methionine biosynthetic process
Candida tropicalis MYA-3404, Gene Ontology annotations

The chemical reactions and pathways resulting in the formation of L-methionine, the L-enantiomer of (2S)-2-amino-4-(methylsulfanyl)butanoic acid.

Identifier: GO:0071265
Synonyms: L-methionine anabolism; L-methionine biosynthesis; L-methionine formation; L-methionine synthesis
Parent terms: is a sulfur amino acid biosynthetic process; is a L-methionine metabolic process; is a aspartate family amino acid biosynthetic process
Child terms with annotated genes: 'de novo' L-methionine biosynthetic process (1); L-methionine salvage (1)
Aspect: biological process
Evidence codes: IEA electronic annotation

Genes annotated directly: acts upstream of or within, IEA (5):
CTRG_04903 HOM6 MET1 MET15 MET2

Further genes annotated to more specific terms (2):
CTRG_01109 CTRG_05546
